Organism: Drosophila melanogaster
Source: Gene Ontology annotations
Aspect: molecular function
Evidence codes: IBA biological aspect of ancestor; IEA electronic annotation; NAS non-traceable author statement; TAS traceable author statement

Genes annotated directly (1):
- Coq3 (Coenzyme Q3): enables, NAS (part of ubiquinone biosynthetic process; occurs in extrinsic component of mitochondrial inner membrane; has input 4-hydroxy-3-polyprenylbenzoate; has output 3-methoxy-4-hydroxy-5-all-trans-polyprenylbenzoate) PMID:25126050; TAS PMID:39864756; IEA; IBA

GO term: polyprenyldihydroxybenzoate methyltransferase activity
Catalysis of the reaction: a 3,4-dihydroxy-5-all-trans-polyprenylbenzoate + S-adenosyl-L-methionine = a 3-methoxy,4-hydroxy-5-all-trans-polyprenylbenzoate + S-adenosyl-L-homocysteine + H+.
Identifier: GO:0010420
Synonyms: 3,4-dihydroxy-5-polyprenylbenzoic acid O-methyltransferase activity
Parent terms: is a S-adenosylmethionine-dependent methyltransferase activity
